Disease: multidrug-resistant tuberculosis
Species: Homo sapiens
Database: Alliance of Genome Resources disease annotations
Description: A tuberculosis that is resistant to isoniazid and rifampicin, the two most powerful first-line anti-TB drugs.
Identifier: DOID:401
Synonyms: drug-resistant tuberculosis; MDR tuberculosis; multi-drug resistant tuberculosis
Parent terms: is a tuberculosis
Evidence codes: IAGP association of genotype and phenotype; IEP expression pattern

Associated genes (3):
- HLA-DRB1 (major histocompatibility complex, class II, DR beta 1): implicated, IAGP PMID:14522182
- FOXP3 (forkhead box P3): marker, IEP PMID:25483347
- HLA-DQB1 (major histocompatibility complex, class II, DQ beta 1): implicated, IAGP PMID:14522182
